Pathway: gamma-Glutamyltransferase Deficiency
Species: Mus musculus
Database: PathWhiz, Enrichment Map gene sets
Identifier: PW000110
Note: members projected from human orthologs

Genes (10):
- Anpep (alanyl aminopeptidase, membrane)
- Casp7 (caspase 7)
- Gsto2 (glutathione S-transferase omega 2)
- Gclm (glutamate-cysteine ligase, modifier subunit)
- Gclc (glutamate-cysteine ligase, catalytic subunit)
- Gpx1 (glutathione peroxidase 1)
- Ggt6 (gamma-glutamyltransferase 6)
- Oplah (5-oxoprolinase (ATP-hydrolysing))
- Gsr (glutathione reductase)
- Gss (glutathione synthetase)
